Organism: Homo sapiens
Source: Enrichr library PheWeb 2019
Set type: genes mapped to variants associated with a trait
Resource: http://pheweb.sph.umich.edu/

Genes (37):
EPB41L3, NT5E, SOX11, CCNJL, JRKL, KIAA1549L, INSR, HLA-C, PSORS1C1, HLA-B, PSORS1C2, D2HGDH, FARS2, TNS3, CDSN, NADK, CBX4, PELI2, SLC38A8, NIN, RBFOX3, PRUNE2, RBMS2, GUCY1A1, HS3ST4,
OR51B4, GRM4, MICA, TENM3, MYO1D, MUC22, ATP8B1, CACNA1E, HBE1, C6orf15, EGFR, HBG2

Set: Psoriasis and related disorders
